GOBP_REGULATION_OF_SKELETAL_MUSCLE_TISSUE_DEVELOPMENT
Homo sapiens, MSigDB 2026.2.Hs, GO biological process

regulation of skeletal muscle tissue development

Exact source: GO:0048641

Members (16):
MYOD1, WNT3A, NACA, CTNNB1, MYF6, ACTN3, MEGF10, TGFB1, MYOG, USP19, SHOX2, LMOD3, DLL1, MEF2C, MYF5, IGF2
